DNA secondary structure binding
Saccharomyces cerevisiae S288C, Gene Ontology annotations

Binding to a DNA secondary structure element such as a four-way junction, a bubble, a loop, Y-form DNA, or a double-strand/single-strand junction.

Identifier: GO:0000217
Parent terms: is a DNA binding
Child terms with annotated genes: four-way junction DNA binding (15); Y-form DNA binding (11); heteroduplex DNA loop binding (5); bubble DNA binding (2); double-strand/single-strand DNA junction binding (2); minor groove of adenine-thymine-rich DNA binding (3); DNA hairpin binding (1); D-loop DNA binding (3)
Aspect: molecular function
Evidence codes: IDA direct assay; IEA electronic annotation

Genes annotated directly (5):
- SMC1 (cohesin subunit SMC1): enables, IDA PMID:9727028
- SMC2 (condensin subunit SMC2): enables, IDA PMID:9727028
- SPO16 (Spo16p): enables, IDA PMID:30566683; IEA
- SPT2 (Spt2p): enables, IDA PMID:15563464
- ZIP2 (Zip2p): enables, IDA PMID:30566683

Further genes annotated to more specific terms (24):
- CCE1 (cruciform cutting endonuclease)
- CSM3 (Csm3p)
- DAT1 (Dat1p)
- DNA2 (bifunctional ATP-dependent DNA helicase/ssDNA endodeoxyribonuclease DNA2)
- ESC2 (Esc2p)
- HFM1 (DNA helicase)
- HMO1 (Hmo1p)
- HOP1 (Hop1p)
- IRC3 (double-stranded DNA-dependent ATPase)
- MLH2 (mismatch repair protein MLH2)
- MPH1 (3'-5' DNA helicase)
- MRS1 (Mrs1p)
- MSH2 (mismatch repair ATPase MSH2)
- MSH3 (mismatch repair protein MSH3)
- MSH4 (MutS family protein MSH4)
- MSH5 (MutS family protein MSH5)
- MSH6 (mismatch repair ATPase MSH6)
- NHP10 (Nhp10p)
- PMS1 (ATP-binding mismatch repair protein)
- RAD5 (DNA helicase RAD5)
- RAD55 (putative DNA-dependent ATPase RAD55)
- RMI1 (Rmi1p)
- SAW1 (DNA-binding protein SAW1)
- YEN1 (crossover junction endodeoxyribonuclease)
